Organism: Homo sapiens
Source: ChEA3 tissue library, upper GI
Content: genes co-expressed with the factor in samples of this tissue

Co-expressed genes (300):
CBX3P1, MTND2P16, SLC25A5P2, GS1-44D20.1, UPF3AP1, RP11-447H19.3, RP11-719K4.3, CTD-2647E9.1, MTCO1P14, TMEM240, NF1P12, XXBAC-BPG181M17.5, OR5C1, PPIHP1, KLHL10, RP11-554L12.2, RP11-10L12.2, RP11-613E4.5, KRTAP1-5, RP11-568G11.4, RPL14P5, LIPN, RPL30P15, C4orf50, FKBP4P1,
SNX25P1, MAGEA2, XXBAC-B562F10.12, RP11-680G24.4, BRD7P4, PDSS1P1, TDRD10, KRT8P11, CXCR1, CALM2P2, GPR156, MYH13, TCEAL6, RP11-288K12.1, EIF2S2P3, QRFP, RP11-432M8.18, RPS10P3, RP11-160H12.3, RP3-432I18.1, RP3-477M7.5, SETP17, RSPO4, AP000857.2, RPL26P31,
PPP1R26P1, RP11-7F18.1, NIFKP1, OR7E129P, RP3-425C14.6, DDX18P1, RP11-313M3.1, TACR2, RLIMP2, CYP2D7, RPS2P1, RP11-544O24.2, RPL21P10, OR7E121P, EEF1A1P6, LAMC3, PABPC1P7, RP11-820I16.2, DNAJC19P1, CHORDC2P, PABPC1P8, AC073069.2, RP11-1281K21.1, PTMAP1, RP11-241F15.7,
PAPOLB, HEATR5A, KNOP1P4, EEF1A1P33, FMO6P, CXCL13, ZPR1P1, SETP21, RPL3P5, BLM, RP11-109P14.8, RPL7P11, HNRNPCP6, RP11-140L24.4, RPL14P1, LA16C-3G11.7, RP11-77H9.1, HMGB1P21, MMD, CMTM2, CTD-3138B18.4, ALG1L13P, RP5-837I24.1, NAP1L1P1, RP11-162P23.2,
ZNF366, RPL21P132, SULT4A1, CLIC4P1, RP1-302G2.5, GPR84, TNFSF13B, FICD, RP11-1094M14.1, CHRDL2, OR13I1P, TBX21, UBE3AP2, RPL9P18, RPS4XP8, KCNS2, GBP5, DOCK10, ACVR1, ASB5, IGHVII-44-3, TMEM178A, RP11-75L1.2, CTD-2514C3.1, RMDN2,
RP11-329N22.2, TMEM192, EEF1A1P14, TENT4B, C14orf39, SEC14L1P1, BANF1P3, BICDL1, ZBTB9, LOXL4, NRL, RP4-785G19.2, KLRC1, SNHG28, LLNLF-173C4.1, RP3-347M6.2, HSD17B3, CILK1, GPHRA, RP11-624L12.1, GP5, PDE1B, MTND5P12, RP11-1415C14.4, LDHBP1,
RP13-395E19.4, TUBGCP5, CTD-2207O23.3, INPP5J, GAB3, DCAF12L2, TM6SF2, ZNF76, DNAJB5, SCNN1D, ARHGEF7, TCFL5, RP4-791K14.2, FAM20C, CMA1, BOLA2B, RP11-254A17.1, SYT2, DNAJC22, ABHD13, CLP1, KCNJ2, VCPKMT, RASIP1, RP5-877J2.1,
XXBAC-B476C20.10, RASSF3, RP11-561C5.4, CIBAR1P2, AGER, SLC9A5, ZNF154, MAP2K4, SMYD1, RNF20, GPRIN2, KLHL30, RPL21P43, BUB3, RP4-803A2.2, MARK2P4, GABRR3, PRAMEF1, RP11-566K19.8, LGSN, GRPR, BMP4, RP11-129B9.1, RPL17P51, RP11-570J4.1,
FPGT-TNNI3K, CHRNB3, ZNF517, BEGAIN, ATP5MF-PTCD1, CFHR1, ATP6V1E1, RPS14P4, RP11-382H24.2, DUTP6, TOMM20P4, NDUFAF4P1, SLC36A4, RP11-287J9.1, ZNF497, RP11-367O10.1, ZNF516, PAFAH1B1, RP11-844G16.1, RP11-235D19.2, SPOCK1, MTND4P6, ELOCP32, SPHKAP, OLFM1,
ARFIP1, SNTB2, RTN4RL1, MIEF2, RAB27A, FZD10, EMC3-AS1, ALOX5AP, LNPEP, COL11A2, NELFCD, BRAFP1, RGN, RP11-168J18.6, CTD-2207O23.12, MYBPHL, ST3GAL3, RP11-459A10.1, SLC25A15P3, DLX1, RP11-793H13.10, VPS36, ZNF789, FCGR2A, CRTC1,
LBR, UGT1A10, SMOC2, LLPAC-136A2.1, RP11-504P24.5, MTND2P11, TEAD2, RP11-395M19.1, ARHGEF3, SERPINA12, AL121578.7, KLB, FOXO3B, CACNA2D4, DIRC3, AC073465.3, TPTE2P5, ZNF836, ZNF580, SNX11, TNFRSF10C, NDUFB1P2, HTR2C, CCDC47, RP11-290L1.4,
RP11-416L21.1, SRSF10P1, RPS6KA3, CALCB, RP11-408P14.1, EFCC1, SLC9A7P1, CTTNBP2, ICE2, MAP3K14, MED27, PTPN5, RP11-157J24.1, FCAR, RPL7P21, CTC-559E9.6, MTX3, RP11-332O19.2, EIF2AK2, SERPINH1P1, CCDC61, RP11-429P3.2, PEX6, BRPF3, AC024592.12

Transcription factor: ZGLP1 (zinc finger GATA like protein 1)
